Organism: Danio rerio
Source: Gene Ontology annotations
Aspect: biological process
Evidence codes: IEA electronic annotation

Genes annotated directly (1):
- gk5: involved in, IEA

GO term: glycerol catabolic process
The chemical reactions and pathways resulting in the breakdown of glycerol, 1,2,3-propanetriol, a sweet, hygroscopic, viscous liquid, widely distributed in nature as a constituent of many lipids.
Identifier: GO:0019563
Synonyms: glycerol breakdown; glycerol catabolism; glycerol degradation
Parent terms: is a glycerol metabolic process; is a alditol catabolic process
